Organism: Homo sapiens
Source: Harmonizome dataset TISSUES Text-mining Tissue Protein Expression Evidence Scores
Set type: tissue
Association: protein-tissue associations from automated text-mining of biomedical literature
Measurement: association by text-mining

Genes (133):
- SELL (selectin L)
- MADCAM1 (mucosal vascular addressin cell adhesion molecule 1)
- GLYCAM1 (glycosylation dependent cell adhesion molecule 1 (pseudogene))
- CHST4 (carbohydrate sulfotransferase 4)
- CCL21 (C-C motif chemokine ligand 21)
- CHST2 (carbohydrate sulfotransferase 2)
- HECA (HECA ribonucleoprotein granule regulator)
- CXCL13 (C-X-C motif chemokine ligand 13)
- CCL19 (C-C motif chemokine ligand 19)
- CCR7 (C-C motif chemokine receptor 7)
- FUT7 (fucosyltransferase 7)
- CD44 (CD44 molecule (IN blood group))
- ICAM1 (intercellular adhesion molecule 1)
- ITGA4 (integrin subunit alpha 4)
- ADGRG6 (adhesion G protein-coupled receptor G6)
- TK1 (thymidine kinase 1)
- CD300LG (CD300 molecule like family member g)
- SELP (selectin P)
- VCAM1 (vascular cell adhesion molecule 1)
- CD4 (CD4 molecule)
- SELE (selectin E)
- JAM2 (junctional adhesion molecule 2)
- SELPLG (selectin P ligand)
- CXCL12 (C-X-C motif chemokine ligand 12)
- LTBR (lymphotoxin beta receptor)
- CXCR5 (C-X-C motif chemokine receptor 5)
- NAAA (N-acylethanolamine acid amidase)
- PPIL4 (peptidylprolyl isomerase like 4)
- ITGAL (integrin subunit alpha L)
- EMCN (endomucin)
- ICAM2 (intercellular adhesion molecule 2)
- STAB1 (stabilin 1)
- ENPP2 (ectonucleotide pyrophosphatase/phosphodiesterase 2)
- OSGEP (O-sialoglycoprotein endopeptidase)
- CHST1 (carbohydrate sulfotransferase 1)
- AOC3 (amine oxidase copper containing 3)
- CD34 (CD34 molecule)
- IL33 (interleukin 33)
- S1PR1 (sphingosine-1-phosphate receptor 1)
- CD79A (CD79a molecule)
- CXCR3 (C-X-C motif chemokine receptor 3)
- SLC26A1 (solute carrier family 26 member 1)
- DHCR7 (7-dehydrocholesterol reductase)
- GCNT1 (glucosaminyl (N-acetyl) transferase 1)
- LYVE1 (lymphatic vessel endothelial hyaluronan receptor 1)
- FLT4 (fms related receptor tyrosine kinase 4)
- NKX2-3 (NK2 homeobox 3)
- MGAT5 (alpha-1,6-mannosylglycoprotein 6-beta-N-acetylglucosaminyltransferase)
- ACKR1 (atypical chemokine receptor 1 (Duffy blood group))
- CCR5 (C-C motif chemokine receptor 5)
- SLC26A2 (solute carrier family 26 member 2)
- ST3GAL6 (ST3 beta-galactoside alpha-2,3-sialyltransferase 6)
- JAM3 (junctional adhesion molecule 3)
- IL18R1 (interleukin 18 receptor 1)
- B3GNT3 (UDP-GlcNAc:betaGal beta-1,3-N-acetylglucosaminyltransferase 3)
- HBA1 (hemoglobin subunit alpha 1)
- ESAM (endothelial cell adhesion molecule)
- HBA2 (hemoglobin subunit alpha 2)
- SLC26A11 (solute carrier family 26 member 11)
- CXCL9 (C-X-C motif chemokine ligand 9)
- MBTPS1 (membrane bound transcription factor peptidase, site 1)
- CHST5 (carbohydrate sulfotransferase 5)
- SLC13A4 (solute carrier family 13 member 4)
- FN1 (fibronectin 1)
- PDPN (podoplanin)
- TNF (tumor necrosis factor)
- SRRM2 (serine/arginine repetitive matrix 2)
- ITGB2 (integrin subunit beta 2)
- VEGFC (vascular endothelial growth factor C)
- SLC26A8 (solute carrier family 26 member 8)
- PODXL (podocalyxin like)
- LTA (lymphotoxin alpha)
- ST3GAL4 (ST3 beta-galactoside alpha-2,3-sialyltransferase 4)
- PTPRC (protein tyrosine phosphatase receptor type C)
- CCL13 (C-C motif chemokine ligand 13)
- NECTIN2 (nectin cell adhesion molecule 2)
- CHST3 (carbohydrate sulfotransferase 3)
- CD58 (CD58 molecule)
- AQP1 (aquaporin 1 (Colton blood group))
- LILRA2 (leukocyte immunoglobulin like receptor A2)
- LTB (lymphotoxin beta)
- USH1G (USH1 protein network component sans)
- SLC13A2 (solute carrier family 13 member 2)
- ACKR3 (atypical chemokine receptor 3)
- PAPSS2 (3'-phosphoadenosine 5'-phosphosulfate synthase 2)
- SLC26A3 (solute carrier family 26 member 3)
- CCL5 (C-C motif chemokine ligand 5)
- PPP1R13L (protein phosphatase 1 regulatory subunit 13 like)
- IL3RA (interleukin 3 receptor subunit alpha)
- SLC26A7 (solute carrier family 26 member 7)
- CCL20 (C-C motif chemokine ligand 20)
- GNAI2 (G protein subunit alpha i2)
- RARRES2 (retinoic acid receptor responder 2)
- EXT1 (exostosin glycosyltransferase 1)
- FUT4 (fucosyltransferase 4)
- ITGB7 (integrin subunit beta 7)
- SLC13A3 (solute carrier family 13 member 3)
- ITGAM (integrin subunit alpha M)
- TNFRSF1A (TNF receptor superfamily member 1A)
- BCL6 (BCL6 transcription repressor)
- ICOS (inducible T cell costimulator)
- ITGAE (integrin subunit alpha E)
- KLHL27 (kelch like family member 27)
- CFHR1 (complement factor H related 1)
- CD68 (CD68 molecule)
- CETN2 (centrin 2)
- LRG1 (leucine rich alpha-2-glycoprotein 1)
- CD164 (CD164 molecule)
- SWAP70 (switching B cell complex subunit SWAP70)
- ZSCAN1 (zinc finger and SCAN domain containing 1)
- SUCLG1 (succinate-CoA ligase GDP/ADP-forming subunit alpha)
- S1PR4 (sphingosine-1-phosphate receptor 4)
- ENG (endoglin)
- NTRK3 (neurotrophic receptor tyrosine kinase 3)
- RGS1 (regulator of G protein signaling 1)
- S100A9 (S100 calcium binding protein A9)
- PDE9A (phosphodiesterase 9A)
- NT5E (5'-nucleotidase ecto)
- SIRPA (signal regulatory protein alpha)
- CD83 (CD83 molecule)
- CLEC1B (C-type lectin domain family 1 member B)
- CD5 (CD5 molecule)
- CD22 (CD22 molecule)
- RBP3 (retinol binding protein 3)
- MZF1 (myeloid zinc finger 1)
- ADGRL1 (adhesion G protein-coupled receptor L1)
- FUT6 (fucosyltransferase 6)
- EPHA1 (EPH receptor A1)
- HDAC7 (histone deacetylase 7)
- TJP1 (tight junction protein 1)
- CD40LG (CD40 ligand)
- TNFRSF8 (TNF receptor superfamily member 8)
- CCN5 (cellular communication network factor 5)

Gene set: high endothelial venule
Specialized area of vascular endothelium found in lymphoid organs, which express a variety of cell-adhesion molecules and is involved in lymphocyte extravasation. (BRENDA Tissue and Enzyme Source Ontology, BTO_0004528)
